gga-miR-6689-3p
Gallus gallus, miRDB v6.0

Method: targets predicted by MirTarget, scored from 50 to 100; a score above 80 is most likely real

Predicted targets, score 80 to 90 (10):
- STX12 (syntaxin 12)
- SNRNP200 (small nuclear ribonucleoprotein U5 subunit 200)
- LOC101751279 (keratin-associated protein 10-4-like)
- SELENOW (selenoprotein W)
- QSER1 (glutamine and serine rich 1)
- OLFM3 (olfactomedin 3)
- RAB10 (RAB10, member RAS oncogene family)
- KCNN2 (potassium calcium-activated channel subfamily N member 2)
- PPIF (peptidylprolyl isomerase F)
- LRRN1 (leucine rich repeat neuronal 1)

Predicted targets, score 90 to 100 (2):
TUBB FOXA1

Transcript models since retired from RefSeq, score 80 or more (2):
- XM_015298387
- XM_015297580
